# GW673715X

Organism: Homo sapiens
Source: DSigDB
Evidence: kinase inhibitor profiling, GSK panel

Targets (2):
- KIT (KIT proto-oncogene, receptor tyrosine kinase): 12.49% of control activity at 0.1uM; 6.95% of control activity at 1uM
- PDGFRA (platelet derived growth factor receptor alpha): 11.52% of control activity at 0.1uM; 13.42% of control activity at 0.1uM; 5.53% of control activity at 1uM; 3.19% of control activity at 1uM
